Organism: Homo sapiens
Source: Harmonizome dataset TISSUES Text-mining Tissue Protein Expression Evidence Scores
Set type: tissue
Association: protein-tissue associations from automated text-mining of biomedical literature
Measurement: association by text-mining

Genes (36):
- F2R (coagulation factor II thrombin receptor)
- ADAMTS12 (ADAM metallopeptidase with thrombospondin type 1 motif 12)
- PIGF (phosphatidylinositol glycan anchor biosynthesis class F)
- HBEGF (heparin binding EGF like growth factor)
- DLX4 (distal-less homeobox 4)
- ERBB4 (erb-b2 receptor tyrosine kinase 4)
- PRSS8 (serine protease 8)
- PGF (placental growth factor)
- PRDX2 (peroxiredoxin 2)
- FLT1 (fms related receptor tyrosine kinase 1)
- PEBP1 (phosphatidylethanolamine binding protein 1)
- MIR146A (microRNA 146a)
- MMP25 (matrix metallopeptidase 25)
- MARS1 (methionyl-tRNA synthetase 1)
- PRDX6 (peroxiredoxin 6)
- KRT1 (keratin 1)
- PRDX1 (peroxiredoxin 1)
- ANXA5 (annexin A5)
- PGRMC1 (progesterone receptor membrane component 1)
- MFGE8 (milk fat globule EGF and factor V/VIII domain containing)
- PI3 (peptidase inhibitor 3)
- EGFR (epidermal growth factor receptor)
- AREG (amphiregulin)
- TIMP3 (TIMP metallopeptidase inhibitor 3)
- ANXA2 (annexin A2)
- HLA-G (major histocompatibility complex, class I, G)
- KRT18 (keratin 18)
- MDH2 (malate dehydrogenase 2)
- MDH1 (malate dehydrogenase 1)
- KITLG (KIT ligand)
- LGALS3 (galectin 3)
- TXN (thioredoxin)
- CTBS (chitobiase)
- ADM (adrenomedullin)
- TERT (telomerase reverse transcriptase)
- TNFRSF1B (TNF receptor superfamily member 1B)

Gene set: cytotrophoblast cell line
